hsa-miR-526b
Homo sapiens, Harmonizome dataset TargetScan Predicted Conserved microRNA Targets

Link: http://www.targetscan.org/cgi-bin/targetscan/vert_70/targetscan.cgi?mirg=hsa-miR-526b
Set type: microRNA
Association: target gene-microRNA associations predicted using conserved miRNA seed sequences
Measurement: association by computational motif search

Genes (266):
USP36, HENMT1, RIMBP3, DTX3L, PDIA6, CYP4V2, CPA6, GRIA4, RIMBP3B, RIMBP3C, TDRKH, CTNNB1, TNPO3, UBE2V2, AGXT2, COL18A1, HMG20A, GNG10, CAPN13, DNAJC25-GNG10, KRT80, NDFIP1, ACSL6, ATP13A3, LEPROTL1,
ST6GAL2, SLITRK4, HHLA1, CEPT1, CDADC1, ZFHX4, CD200R1, CEP83, RAB3GAP1, SEC63, TPST2, METAP1, TMX1, GLS2, SLC13A4, DCAF7, VMAC, CASD1, GOLGA1, MED28, TBX21, LAMTOR3, PPHLN1, SYNC, NTRK2,
UBE3B, DHDDS, ERLEC1, CCND2, KCNMB1, ARL13A, U2SURP, SMC4, ALKBH8, C14orf119, THRAP3, ZFP28, HSD11B2, CREB1, BMP8B, MED20, LYSMD1, ERAP2, SMAD4, ABCB10, NDUFB11, DAZ3, DAZ2, DAZ1, DAZ4,
GAREM1, ZFP91, CHORDC1, BIVM, TMLHE, TTC31, DCX, RPRD1B, GREM1, ACADL, SLC6A15, LIX1, MPZ, DOCK8-AS1, RAB1A, SEZ6, LOC100130357, TMEM232, DDX3X, UBE2Q1, CPEB2, GMPPB, RGS12, TIA1, SOX6,
BMERB1, CHST15, ATXN7L2, UBR1, KLHDC1, CORO2A, RPRD1A, ZNF654, MON2, SLC15A2, TCAF1, CLIP3, FRS2, CDH17, NFATC3, IMPG2, ARHGAP24, CDC73, GCLM, B4GALT5, CALD1, KLHL4, ARX, VAMP4, CBX5,
CNTNAP5, ARHGAP35, PEX2, MFAP3L, MKRN2, PRPF40A, PPP3R1, MKRN3, APOBEC1, NKTR, TFEC, STRN3, NAMPT, ERO1B, GPR85, MAPK1, NLGN1, PTPRC, STYX, TIMM8A, PGGT1B, PRDM12, TBCK, SAMD8, PRKCQ,
PAPOLB, NUP50, PDE5A, FBXO9, STAM, TMEM200B, SEMA5A, EID1, PSME3, AP4E1, NR1D2, MAP3K13, NOVA1, SLC30A4, AKAP8, VAPA, NABP1, HYCC1, ARFIP2, PTPN11, CDK6, SSH3, CACNG2, BANP, MTMR9,
ZNF286A, ZNF286B, PRR9, DIP2C, AKAP6, ZC2HC1C, ZNRF1, SEC16A, TMEM33, TLCD2, ZKSCAN2, TGFA, PLEKHG6, RREB1, AGO1, CUX1, SORD, ACOT13, PDK4, NOX4, IL1A, KLHL24, NWD1, GID8, ENY2,
LRP2BP, PRRG1, THBD, PARP8, TFDP2, ZFYVE16, CLOCK, FKTN, ZIC1, CLSPN, TPRG1, CEP41, TNS4, CCDC6, PBX1, NT5DC3, MYO18B, THRB, TMPPE, ZFAND5, CBLN2, SLC5A3, TFAP2B, RUNX1T1, XIAP,
BPNT2, CTBP2, KMT2D, MKLN1, TSPYL5, RHBDD1, ARHGAP36, KPNA6, NPR3, TET3, FBXL20, RAPGEF1, TANC2, MBNL3, BLTP3A, FRMPD4, TRDMT1, TMEM178B, TENT4B, FECH, ONECUT2, AGPAT5, RAB3IP, NUFIP2, TRIQK,
KREMEN1, PURB, QKI, APBB2, SMC1A, AHCYL2, ABL2, FAIM2, STRBP, MTCL3, KIAA0408, KCNQ3, FUT9, MTDH, TGFBR1, C22orf46P
